regulation of mitotic cell cycle
Drosophila melanogaster, Gene Ontology annotations

Any process that modulates the rate or extent of progress through the mitotic cell cycle.

Identifier: GO:0007346
Synonyms: mitotic cell cycle modulation; mitotic cell cycle regulation; modulation of mitotic cell cycle progression; regulation of mitotic cell cycle progression; regulation of progression through mitotic cell cycle
Parent terms: is a regulation of cell cycle
Regulates: regulates mitotic cell cycle
Child terms with annotated genes: regulation of mitotic nuclear division (50); regulation of mitotic cell cycle, embryonic (14); negative regulation of mitotic cell cycle (66); positive regulation of mitotic cell cycle (37); regulation of mitotic cell cycle phase transition (99); regulation of mitotic spindle checkpoint (4)
Aspect: biological process
Evidence codes: IBA biological aspect of ancestor; IDA direct assay; IEA electronic annotation; IGI genetic interaction; IMP mutant phenotype; IPI physical interaction; NAS non-traceable author statement; TAS traceable author statement

Genes annotated directly (41):
- Cdc16 (Cell division cycle 16): involved in, NAS PMID:17878237
- vg (vestigial): involved in, IMP PMID:16950871
- Cdc23 (Cell division cycle 23): involved in, NAS PMID:17878237
- lmgA (lemming A): involved in, NAS PMID:17878237
- Smr (Smrter): involved in, IMP PMID:12077326
- Ran (Ran): involved in, IDA PMID:12121620
- ac (achaete): involved in, TAS PMID:14616073
- ptc (patched): involved in, IMP PMID:11279500
- Nup44A (Nucleoporin at 44A): involved in, IMP PMID:21521741
- gwl (greatwall): involved in, IMP PMID:14970188; IBA
- asun (asunder): involved in, IMP PMID:15737938; IBA
- Rcc1 (Regulator of chromosome condensation 1): involved in, IDA PMID:12121620; IBA
- fzy (fizzy): involved in, NAS PMID:17878237
- Wdr62 (WD repeat domain 62): involved in, IMP PMID:26804909; IBA
- Caf1-55 (Chromatin assembly factor 1, p55 subunit): involved in, IMP PMID:12077326
- sc (scute): involved in, TAS PMID:14616073
- smo (smoothened): involved in, IMP PMID:11279500
- caup (caupolican): involved in, IGI with CycE PMID:26305360; IPI with CycE PMID:26305360
- APC7 (Anaphase Promoting Complex subunit 7): involved in, NAS PMID:17878237
- APC10 (Anaphase Promoting Complex subunit 10): involved in, NAS PMID:17878237
- mars (mars): involved in, IMP PMID:15922738; IMP PMID:18761010; IBA
- Cdc27 (Cell division cycle 27): involved in, NAS PMID:17878237
- mad2 (mad2): involved in, IMP PMID:19273613
- gnu (giant nuclei): involved in, TAS PMID:14616073
- Sin3A (Sin3A): involved in, IMP PMID:12077326
- N (Notch): involved in, TAS PMID:14616073
- Pi3K92E (Phosphatidylinositol 3-kinase 92E): involved in, IMP PMID:21516128
- APC4 (Anaphase Promoting Complex subunit 4): involved in, NAS PMID:17878237
- fzr (fizzy-related): involved in, NAS PMID:17878237
- Pp4-19C (Protein phosphatase 19C): involved in, IMP PMID:9570751
- ci (cubitus interruptus): involved in, IMP PMID:11279500
- ida (imaginal discs arrested): involved in, NAS PMID:17878237
- Cdc2rk (Cdc2-related kinase): involved in, IEA
- Aos1 (Activator of SUMO 1): involved in, IMP PMID:22745316
- hh (hedgehog): involved in, IMP PMID:11279500
- png (pan gu): involved in, TAS PMID:14616073
- Mgtor (Megator): involved in, IMP PMID:19273613
- stg (string): involved in, IMP PMID:12077326
- plu (plutonium): involved in, TAS PMID:14616073
- shtd (shattered): involved in, NAS PMID:17878237
- mr (morula): involved in, NAS PMID:17878237

Genes annotated directly: involved in, IBA (4):
14-3-3epsilon, CG30291, CG33288, CG7420

Complexes and other annotated entities (1):
- Anaphase-promoting complex: involved in, NAS PMID:17878237

Further genes annotated to more specific terms (126):
- Mfap1 (Microfibril-associated protein 1)
- Cdk1 (Cyclin-dependent kinase 1)
- CG11839 (uncharacterized protein)
- crol (crooked legs)
- Mnn1 (Menin 1)
- CycA (Cyclin A)
- CycG (Cyclin G)
- Sap30 (SIN3-associated polypeptide 30)
- Mcm10 (Minichromosome maintenance 10)
- Dsor1 (Downstream of raf1)
- Cdc14 (Cell division cycle 14)
- tws (twins)
- E2f2 (E2F transcription factor 2)
- CG15602 (uncharacterized protein)
- mus101 (mutagen-sensitive 101)
- dgt3 (dim gamma-tubulin 3)
- BubR1 (Bub1-related kinase)
- Delta (delta)
- Nek2 (Nek2)
- l(3)mbt (lethal (3) malignant brain tumor)
- CG10177 (uncharacterized protein)
- brm (brahma)
- CycE (Cyclin E)
- Myb (Myb oncogene-like)
- rod (rough deal)
- Bub1 (Bub1 kinase)
- mre11 (meiotic recombination 11)
- Aven (Apoptosis and caspase activation inhibitor)
- slmb (supernumerary limbs)
- Asciz (ASCIZ zinc finger protein)
- CG10738 (uncharacterized protein)
- Chro (Chromator)
- mir-10404-1 (mir-10404-1 stem loop)
- chif (chiffon)
- Dhc64C (Dynein heavy chain 64C)
- Abi (Abelson interacting protein)
- trbl (tribbles)
- CG5181 (uncharacterized protein)
- Su(H) (Suppressor of Hairless)
- Mps1 (Monopolar spindle 1)
- Claspin (claspin)
- Rca1 (Regulator of cyclin A1)
- Cdc7 (Cdc7 kinase)
- mor (moira)
- ex (expanded)
- SkpA (SKP1-related A)
- Lis-1 (Lissencephaly-1)
- tefu (telomere fusion)
- Fancd2 (Fancd2)
- Iml1 (Increased minichromosome loss 1)
- endos (endosulfine)
- Rbf2 (Retinoblastoma-family protein 2)
- grp (grapes)
- Invadolysin (invadolysin)
- nopo (no poles)
- pzg (putzig)
- kni (knirps)
- p115 (p115)
- nbs (nbs)
- Rif1 (Rap1 interacting factor 1)
- nej (nejire)
- Wee1 (Wee1 kinase)
- Nprl2 (Nitrogen permease regulator-like 2)
- mir-10404-2 (mir-10404-2 stem loop)
- rux (roughex)
- CG10336 (uncharacterized protein)
- Rae1 (Rae1)
- RecQ5 (RecQ5 helicase)
- Zw10 (Zeste-white 10)
- ase (asense)
- CHES-1-like (Checkpoint suppressor 1-like)
- Wdr81 (WD repeat domain 81)
- mir-252 (mir-252 stem loop)
- l(2)dtl (lethal-(2)-denticleless)
- mi (minus)
- CG43295 (uncharacterized protein)
- lok (loki)
- CycD (Cyclin D)
- CG15237 (uncharacterized protein)
- Z600 (Z600)
- ago (archipelago)
- mir-10404-5 (mir-10404-5 stem loop)
- Tctp (Translationally controlled tumor protein)
- Zwilch (zwilch)
- Klp3A (Kinesin-like protein at 3A)
- Rad17 (Rad17)
- bora (aurora borealis)
- Rbf (Retinoblastoma-family protein)
- mir-10404-3 (mir-10404-3 stem loop)
- ben (bendless)
- B52 (B52)
- Spindly (spindly)
- dgt4 (dim gamma-tubulin 4)
- puc (puckered)
- CG3793 (uncharacterized protein)
- Myt1 (Myt1)
- PEK (pancreatic eIF-2alpha kinase)
- mus304 (mutagen-sensitive 304)
- mei-41 (meiotic 41)
- Prp38 (pre-mRNA processing factor 38)
- mTor (mechanistic Target of rapamycin)
- geminin (geminin)
- twe (twine)
- knrl (knirps-like)
- REG (Proteasome regulator gamma)
- Egfr (Epidermal growth factor receptor)
- Sos (Son of sevenless)
- dgt6 (dim gamma-tubulin 6)
- Hus1-like (Hus1-like)
- dap (dacapo)
- dpn (deadpan)
- Capr (Caprin)
- bru1 (bruno 1)
- wrd (well-rounded)
- Mad1 (Mitotic arrest-deficient 1)
- Mms19 (Mms19)
- sgg (shaggy)
- dgt5 (dim gamma-tubulin 5)
- Fmr1 (Fragile X messenger ribonucleoprotein 1)
- mir-10404-4 (mir-10404-4 stem loop)
- vih (vihar)
- Mad (Mothers against dpp)
- Xpd (Xeroderma pigmentosum D)
- Bub3 (Bub3)
- mus81 (mus81)
- CG13599 (uncharacterized protein)
